# SNU283

Organism: Homo sapiens
Source: Harmonizome dataset CCLE Cell Line Gene Mutation Profiles
Set type: cell line
Association: gene-cell line associations by mutation of gene in cell line
Measurement: gene mutation by hybrid capture sequencing

cell line derived from large_intestine (Cancer Cell Line Encyclopedia)

Genes (96):
- MAP3K1 (mitogen-activated protein kinase kinase kinase 1)
- TRPS1 (transcriptional repressor GATA binding 1)
- APC (APC regulator of Wnt signaling pathway)
- FGFR2 (fibroblast growth factor receptor 2)
- EPHA6 (EPH receptor A6)
- TP63 (tumor protein p63)
- FLI1 (Fli-1 proto-oncogene, ETS transcription factor)
- ARHGDIB (Rho GDP dissociation inhibitor beta)
- SMURF2 (SMAD specific E3 ubiquitin protein ligase 2)
- CNTN6 (contactin 6)
- PRKDC (protein kinase, DNA-activated, catalytic subunit)
- LRP1B (LDL receptor related protein 1B)
- RHEB (Ras homolog, mTORC1 binding)
- AXL (AXL receptor tyrosine kinase)
- LIMK2 (LIM domain kinase 2)
- MYH11 (myosin heavy chain 11)
- ADGRG4 (adhesion G protein-coupled receptor G4)
- PAX3 (paired box 3)
- NCAM1 (neural cell adhesion molecule 1)
- NEK3 (NIMA related kinase 3)
- CXCL10 (C-X-C motif chemokine ligand 10)
- MSH2 (mutS homolog 2)
- MMP2 (matrix metallopeptidase 2)
- IKBKB (inhibitor of nuclear factor kappa B kinase subunit beta)
- PDK4 (pyruvate dehydrogenase kinase 4)
- DFFB (DNA fragmentation factor subunit beta)
- TRIM33 (tripartite motif containing 33)
- BMPR2 (bone morphogenetic protein receptor type 2)
- TMEM123 (transmembrane protein 123)
- NPR1 (natriuretic peptide receptor 1)
- ROBO2 (roundabout guidance receptor 2)
- KALRN (kalirin RhoGEF kinase)
- ABCC3 (ATP binding cassette subfamily C member 3)
- HSP90B1 (heat shock protein 90 beta family member 1)
- NPM1 (nucleophosmin 1)
- STK31 (serine/threonine kinase 31)
- RELA (RELA proto-oncogene, NF-kB subunit)
- MECOM (MDS1 and EVI1 complex locus)
- CCNT1 (cyclin T1)
- SLC6A8 (solute carrier family 6 member 8)
- VEGFC (vascular endothelial growth factor C)
- GUCY2C (guanylate cyclase 2C)
- EGF (epidermal growth factor)
- PTK2B (protein tyrosine kinase 2 beta)
- AKAP9 (A-kinase anchoring protein 9)
- TTN (titin)
- CDK11B (cyclin dependent kinase 11B)
- LATS2 (large tumor suppressor kinase 2)
- SLC45A3 (solute carrier family 45 member 3)
- CEP43 (centrosomal protein 43)
- ITPR2 (inositol 1,4,5-trisphosphate receptor type 2)
- IKZF1 (IKAROS family zinc finger 1)
- TNFSF11 (TNF superfamily member 11)
- NUP210 (nucleoporin 210)
- HNF1A (HNF1 homeobox A)
- KLK7 (kallikrein related peptidase 7)
- PRKD3 (protein kinase D3)
- CACNB2 (calcium voltage-gated channel auxiliary subunit beta 2)
- CXCR1 (C-X-C motif chemokine receptor 1)
- SNX19 (sorting nexin 19)
- ETV1 (ETS variant transcription factor 1)
- ACACA (acetyl-CoA carboxylase alpha)
- KMT2C (lysine methyltransferase 2C)
- ARAF (A-Raf proto-oncogene, serine/threonine kinase)
- DPYD (dihydropyrimidine dehydrogenase)
- EIF2S1 (eukaryotic translation initiation factor 2 subunit alpha)
- FN1 (fibronectin 1)
- HIPK3 (homeodomain interacting protein kinase 3)
- RPS6KA5 (ribosomal protein S6 kinase A5)
- GRIA3 (glutamate ionotropic receptor AMPA type subunit 3)
- CLTCL1 (clathrin heavy chain like 1)
- HIF1A (hypoxia inducible factor 1 subunit alpha)
- NPRL2 (NPR2 like, GATOR1 complex subunit)
- ADAM29 (ADAM metallopeptidase domain 29)
- MYLK (myosin light chain kinase)
- WLS (Wnt ligand secretion mediator)
- GUCY2F (guanylate cyclase 2F, retinal)
- PTPRU (protein tyrosine phosphatase receptor type U)
- PLCG1 (phospholipase C gamma 1)
- RASA1 (RAS p21 protein activator 1)
- ALPK1 (alpha kinase 1)
- SMAD4 (SMAD family member 4)
- ATM (ATM serine/threonine kinase)
- RECQL4 (RecQ like helicase 4)
- ILK (integrin linked kinase)
- ADAM28 (ADAM metallopeptidase domain 28)
- TEC (tec protein tyrosine kinase)
- MAPK14 (mitogen-activated protein kinase 14)
- PTPRC (protein tyrosine phosphatase receptor type C)
- ZNF217 (zinc finger protein 217)
- KDR (kinase insert domain receptor)
- ATF1 (activating transcription factor 1)
- RPS6KL1 (ribosomal protein S6 kinase like 1)
- MAP3K14 (mitogen-activated protein kinase kinase kinase 14)
- NR1H2 (nuclear receptor subfamily 1 group H member 2)
- MYO3B (myosin IIIB)
